cataract 40
Homo sapiens, Alliance of Genome Resources disease annotations

A cataract that has material basis in mutation in the NHS gene on chromosome Xp22.

Identifier: DOID:0110272
Synonyms: CATARACT 40 WITH OR WITHOUT MICROCORNEA; cataract 40, X-linked; Cataract, total congenital with posterior sutural opacities in Heterozygotes; CCT; congenital cataract with microcornea or slight microphthalmia; CTRCT40
Parent terms: is a X-linked monogenic disease; is a microphthalmia; is a cataract
Evidence codes: IAGP association of genotype and phenotype

Associated genes (1):
- NHS (NHS actin remodeling regulator): implicated, IAGP
